regulation of gene silencing (GO:0060968)
Drosophila melanogaster, FlyEnrichr library GO Biological Process GeneRIF Predicted zscore

Set type: genes predicted for the term from their co-expression with genes already linked to it

Genes (34):
- Snoo (Sno oncogene)
- sqd (squid)
- Dg (Dystroglycan)
- Notum (notum)
- Met (Methoprene-tolerant)
- Trf2 (TATA box binding protein-related factor 2)
- sd (scalloped)
- Deaf1 (Deformed epidermal autoregulatory factor-1)
- Myc (Myc)
- robo1 (roundabout 1)
- Mkk4 (MAP kinase kinase 4)
- bves (bves)
- kuz (kuzbanian)
- aop (anterior open)
- Fak (Focal adhesion kinase)
- fs(1)h (female sterile (1) homeotic)
- Syx1A (Syntaxin 1A)
- Hipk (Homeodomain interacting protein kinase)
- wdb (widerborst)
- InR (Insulin-like receptor)
- tara (taranis)
- pum (pumilio)
- fru (fruitless)
- Mkp3 (Mitogen-activated protein kinase phosphatase 3)
- spen (split ends)
- S6kII (Ribosomal protein S6 kinase II)
- Unr (Upstream of N-ras)
- Wnt5 (Wnt oncogene analog 5)
- E2f1 (E2F transcription factor 1)
- Crtc (CREB-regulated transcription coactivator)
- EcR (Ecdysone receptor)
- DCP2 (Decapping protein 2)
- Src42A (Src oncogene at 42A)
- babo (baboon)
